Organism: Homo sapiens
Source: miEAA, NPInter mature

microRNAs (37):
hsa-miR-1236-3p, hsa-miR-1298-5p, hsa-miR-1323, hsa-miR-145-3p, hsa-miR-216b-5p, hsa-miR-26b-3p, hsa-miR-302c-3p, hsa-miR-3118, hsa-miR-3138, hsa-miR-3143, hsa-miR-3181, hsa-miR-3192-5p, hsa-miR-323b-3p, hsa-miR-373-3p, hsa-miR-4292, hsa-miR-4312, hsa-miR-4314, hsa-miR-454-3p, hsa-miR-455-3p, hsa-miR-513b-5p, hsa-miR-513c-5p, hsa-miR-514b-3p, hsa-miR-515-3p, hsa-miR-516b-3p, hsa-miR-517-5p,
hsa-miR-517c-3p, hsa-miR-519e-3p, hsa-miR-548b-3p, hsa-miR-548o-3p, hsa-miR-548s, hsa-miR-548x-3p, hsa-miR-550a-5p, hsa-miR-551b-3p, hsa-miR-583, hsa-miR-586, hsa-miR-616-3p, hsa-miR-622

microRNA set: UBR7
